# chitin deposition: increased

Organism: Saccharomyces cerevisiae S288C
Source: Saccharomyces Genome Database phenotype annotations

The pattern of chitin deposition in the cell wall.

Genes whose perturbation gives this phenotype (99):
- ACE2 (DNA-binding transcription factor ACE2): null, classical genetics, increased cell wall chitin using both flow cytometry with Calcofluor white staining and GFP chitinas PMID:39270658; null, systematic mutation set, increased cell wall chitin using a five cycle reiterative enrichment strategy and FACS sorting of ce PMID:39270658
- AIM44 (Aim44p): null, classical genetics, more than twice the amount of chitin compared to wt PMID:21810245
- ALG6 (dolichyl-P-Glc:Man(9)GlcNAc(2)-PP-dolichol alpha-1,3-glucosyltransferase): null, classical genetics, more than twice the amount of chitin compared to wt PMID:21810245
- ANP1 (Anp1p): null, systematic mutation set, Chitin level (nmole GlcNAc/mg dry weight): 113.3 PMID:15715908
- ARC18 (Arc18p): null, systematic mutation set, Chitin level (nmole GlcNAc/mg dry weight): 22.1 PMID:15715908; null, classical genetics, more than twice the amount of chitin compared to wt PMID:21810245
- ARF1 (Arf family GTPase ARF1): null, classical genetics, increased levels of chitin based on calcofluor white staining PMID:33978245
- ARV1 (sterol homeostasis protein ARV1): null, classical genetics, hyperaccumulation of chitin in the cell wall| PMID:18287539; null, classical genetics, more than twice the amount of chitin compared to wt PMID:21810245
- ASC1 (40S ribosomal protein RACK1 ASC1): null, systematic mutation set, Chitin level (nmole GlcNAc/mg dry weight): 20.9 PMID:15715908
- BEM2 (GTPase-activating protein BEM2): null, classical genetics, more than twice the amount of chitin compared to wt PMID:21810245
- BEM4 (Bem4p): null, systematic mutation set, Chitin level (nmole GlcNAc/mg dry weight): 52.7 PMID:15715908
- BNI1 (formin BNI1): null, systematic mutation set, Chitin level (nmole GlcNAc/mg dry weight): 28.6 PMID:15715908
- BRE5 (Bre5p): null, systematic mutation set, Chitin level (nmole GlcNAc/mg dry weight): 21.3 PMID:15715908
- BTS1 (farnesyltranstransferase): null, systematic mutation set, Chitin level (nmole GlcNAc/mg dry weight): 25.5 PMID:15715908
- CCW12 (Ccw12p): null, classical genetics, 2.5 times more chitin PMID:15165243; null, systematic mutation set, Chitin level (nmole GlcNAc/mg dry weight): 33.2 PMID:15715908
- CHS1 (chitin synthase CHS1): null, systematic mutation set, Chitin level (nmole GlcNAc/mg dry weight): 19 PMID:15715908
- CLA4 (serine/threonine protein kinase CLA4): null, systematic mutation set, Chitin level (nmole GlcNAc/mg dry weight): 31.5 PMID:15715908
- CNE1 (calnexin): null, classical genetics, more than twice the amount of chitin compared to wt PMID:21810245
- COQ2 (4-hydroxybenzoate octaprenyltransferase): null, systematic mutation set, Chitin level (nmole GlcNAc/mg dry weight): 21.9 PMID:15715908
- COX11 (Cox11p): null, systematic mutation set, Chitin level (nmole GlcNAc/mg dry weight): 20 PMID:15715908
- CSF1 (Csf1p): null, systematic mutation set, Chitin level (nmole GlcNAc/mg dry weight): 48.5 PMID:15715908
- CTS1 (chitinase): null, classical genetics, increased cell wall chitin using both flow cytometry with Calcofluor white staining and GFP chitinas PMID:39270658; null, systematic mutation set, increased cell wall chitin using a five cycle reiterative enrichment strategy and FACS sorting of ce PMID:39270658
- CYK3 (Cyk3p): null, systematic mutation set, Chitin level (nmole GlcNAc/mg dry weight): 43.7 PMID:15715908
- DAL5 (allantoate permease): null, classical genetics, more than twice the amount of chitin compared to wt PMID:21810245
- DOC1 (anaphase promoting complex subunit DOC1): null, systematic mutation set, Chitin level (nmole GlcNAc/mg dry weight): 22.9 PMID:15715908
- DPM1 (dolichyl-phosphate beta-D-mannosyltransferase): conditional, classical genetics, permissive temperature (28°C), 1.5-fold increased in cell wall chitin content PMID:17397129; conditional, classical genetics, permissive temperature (23°C), cell wall chitin content increased relative to wt PMID:20602334
- ECM33 (Ecm33p): null, classical genetics, more than twice the amount of chitin compared to wt PMID:21810245
- EDE1 (Ede1p): null, systematic mutation set, Chitin level (nmole GlcNAc/mg dry weight): 19.5 PMID:15715908
- EMW1 (tetratricopeptide repeat-containing protein EMW1): conditional, classical genetics, permissive temperature (25°C), excess and aberrant chitin deposition at both 25 deg C and 37 deg C PMID:21273246
- ERI1 (Eri1p): null, homozygous diploid, permissive temperature (30°C), hyperaccumulation of chitin (3-fold), with large amounts in the lateral cell wall PMID:15163411
- FAB1 (1-phosphatidylinositol-3-phosphate 5-kinase): null, systematic mutation set, Chitin level (nmole GlcNAc/mg dry weight): 23.4 PMID:15715908
- FES1 (Hsp70 nucleotide exchange factor FES1): null, classical genetics, more than twice the amount of chitin compared to wt PMID:21810245
- FKS1 (1,3-beta-D-glucan synthase): null, systematic mutation set, Chitin level (nmole GlcNAc/mg dry weight): 61.9 PMID:15715908
- GAS1 (1,3-beta-glucanosyltransferase GAS1): null, systematic mutation set, Chitin level (nmole GlcNAc/mg dry weight): 81.5 PMID:15715908; null, classical genetics, more than twice the amount of chitin compared to wt PMID:21810245
- GPI2 (phosphatidylinositol N-acetylglucosaminyltransferase): reduction of function, classical genetics, hyperaccumulation of chitin in cell wall PMID:18287539
- GRS1 (glycine--tRNA ligase): null, systematic mutation set, Chitin level (nmole GlcNAc/mg dry weight): 18.9 PMID:15715908
- GUP1 (O-acyltransferase): null, systematic mutation set, Chitin level (nmole GlcNAc/mg dry weight): 54.2 PMID:15715908; null, classical genetics, chitin increases from 2.4% to 4.6% in the null mutant PMID:17042752
- GWT1 (glucosaminyl-phosphotidylinositol O-acyltransferase): conditional, classical genetics, permissive temperature (25°C) PMID:18287539
- HOC1 (alpha-1,6-mannosyltransferase): null, classical genetics, more than twice the amount of chitin compared to wt PMID:21810245
- IES6 (Ies6p): null, systematic mutation set, Chitin level (nmole GlcNAc/mg dry weight): 18.7 PMID:15715908
- ILM1 (Ilm1p): null, systematic mutation set, Chitin level (nmole GlcNAc/mg dry weight): 52.7 PMID:15715908
- IRA2 (Ras GTPase activating protein IRA2): null, systematic mutation set, Chitin level (nmole GlcNAc/mg dry weight): 27.9 PMID:15715908
- IRC8 (Irc8p): null, classical genetics, increased cell wall chitin using both flow cytometry with Calcofluor white staining and GFP chitinas PMID:39270658; null, systematic mutation set, increased cell wall chitin using a five cycle reiterative enrichment strategy and FACS sorting of ce PMID:39270658
- LAS21 (mannose-ethanolamine phosphotransferase LAS21): null, systematic mutation set, Chitin level (nmole GlcNAc/mg dry weight): 45.5 PMID:15715908
- LDB19 (Ldb19p): null, systematic mutation set, Chitin level (nmole GlcNAc/mg dry weight): 19.3 PMID:15715908
- MCD1 (kleisin alpha): conditional, classical genetics, permissive temperature (30°C) PMID:33683362
- MDM12 (ERMES complex subunit MDM12): null, systematic mutation set, Chitin level (nmole GlcNAc/mg dry weight): 19.3 PMID:15715908
- MDM38 (ribosome-binding protein MDM38): null, systematic mutation set, Chitin level (nmole GlcNAc/mg dry weight): 18.4 PMID:15715908
- MID2 (Mid2p): overexpression, classical genetics, 250% increase in chitin content in cells carrying ADH1 promoter-drive MID2 PMID:10348843
- MNN10 (alpha-1,6-mannosyltransferase): null, systematic mutation set, Chitin level (nmole GlcNAc/mg dry weight): 97.3 PMID:15715908
- MNN11 (alpha-1,6-mannosyltransferase): null, systematic mutation set, Chitin level (nmole GlcNAc/mg dry weight): 47 PMID:15715908
- MNN2 (alpha-1,2-mannosyltransferase MNN2): null, systematic mutation set, Chitin level (nmole GlcNAc/mg dry weight): 26.9 PMID:15715908
- MNN9 (mannosyltransferase complex subunit MNN9): null, systematic mutation set, Chitin level (nmole GlcNAc/mg dry weight): 130.9 PMID:15715908
- MRE11 (MRX complex nuclease subunit): null, systematic mutation set, Chitin level (nmole GlcNAc/mg dry weight): 29.1 PMID:15715908
- MST1 (threonine--tRNA ligase MST1): null, systematic mutation set, Chitin level (nmole GlcNAc/mg dry weight): 19.6 PMID:15715908
- MTC7 (Mtc7p): null, systematic mutation set, Chitin level (nmole GlcNAc/mg dry weight): 18.5 PMID:15715908
- NBP2 (adaptor protein NBP2): null, systematic mutation set, Chitin level (nmole GlcNAc/mg dry weight): 39.5 PMID:15715908; null, classical genetics, more than twice the amount of chitin compared to wt PMID:21810245
- NCW2 (Ncw2p): null, classical genetics PMID:27246500; null, classical genetics, intense deposition of chitin on the surface, especially at budding sites; deposition is further enha PMID:31598818
- NUP133 (Nup133p): null, systematic mutation set, Chitin level (nmole GlcNAc/mg dry weight): 25.7 PMID:15715908
- OPI9 (Dubious open reading frame; unlikely to encode a functional protein, based on available experimental and comparative sequence data; partially overlaps the verified ORF VRP1/YLR337C): null, systematic mutation set, Chitin level (nmole GlcNAc/mg dry weight): 48.9 PMID:15715908; null, classical genetics, more than twice the amount of chitin compared to wt PMID:21810245
- PBR1 (putative oxidoreductase): conditional, classical genetics, elevated temperature (37°C), increased intensity of calcofluor white staining, suggesting increased chitin accumulation in the we PMID:42441850
- PDE2 (3',5'-cyclic-nucleotide phosphodiesterase PDE2): null, systematic mutation set, Chitin level (nmole GlcNAc/mg dry weight): 21.3 PMID:15715908
- PDR10 (ATP-binding cassette multidrug transporter PDR10): null, classical genetics PMID:19452121
- PET8 (Pet8p): null, systematic mutation set, Chitin level (nmole GlcNAc/mg dry weight): 22.7 PMID:15715908
- PHO5 (acid phosphatase PHO5): null, systematic mutation set, Chitin level (nmole GlcNAc/mg dry weight): 20 PMID:15715908
- PKR1 (Pkr1p): null, systematic mutation set, Chitin level (nmole GlcNAc/mg dry weight): 18.2 PMID:15715908
- PMT1 (dolichyl-phosphate-mannose-protein mannosyltransferase PMT1): null, classical genetics, more than twice the amount of chitin compared to wt PMID:21810245
- PPG1 (putative serine/threonine-protein kinase PPG1): null, classical genetics, glucose-replete | post-diauxic, increased levels of chitin in the cell wall of the null mutant PMID:38452140
- ROT1 (Rot1p): null, classical genetics, YPD plus sorbitol (0.6 M) PMID:15470097
- RPO41 (DNA-directed RNA polymerase): null, systematic mutation set, Chitin level (nmole GlcNAc/mg dry weight): 26.7 PMID:15715908
- RPS8A (40S ribosomal protein eS8 RPS8A): null, systematic mutation set, Chitin level (nmole GlcNAc/mg dry weight): 24.1 PMID:15715908
- RSA1 (Rsa1p): null, systematic mutation set, Chitin level (nmole GlcNAc/mg dry weight): 21.8 PMID:15715908
- RVS161 (amphiphysin-like protein RVS161): null, systematic mutation set, Chitin level (nmole GlcNAc/mg dry weight): 26 PMID:15715908
- SAC6 (fimbrin): null, systematic mutation set, Chitin level (nmole GlcNAc/mg dry weight): 58.5 PMID:15715908
- SAM37 (SAM complex subunit SAM37): null, systematic mutation set, Chitin level (nmole GlcNAc/mg dry weight): 18.8 PMID:15715908
- SEC22 (SNAP receptor SEC22): null, systematic mutation set, Chitin level (nmole GlcNAc/mg dry weight): 19.2 PMID:15715908
- SEC59 (dolichol kinase): conditional, classical genetics, permissive temperature (28°C), 3-fold increased in cell wall chitin content PMID:17397129; conditional, classical genetics, permissive temperature (27°C), 2-fold increased in cell wall chitin content PMID:20602334
- SEC7 (Arf family guanine nucleotide exchange factor SEC7): overexpression, classical genetics, increased deposition of chitin towards the bud PMID:33978245
- SHE4 (She4p): null, systematic mutation set, Chitin level (nmole GlcNAc/mg dry weight): 63.1 PMID:15715908
- SKN7 (kinase-regulated stress-responsive transcription factor SKN7): null, classical genetics, more than twice the amount of chitin compared to wt PMID:21810245
- SLA1 (cytoskeletal protein-binding protein SLA1): null, systematic mutation set, Chitin level (nmole GlcNAc/mg dry weight): 37.2 PMID:15715908; null, classical genetics, more than twice the amount of chitin compared to wt PMID:21810245
- SLM4 (Slm4p): null, systematic mutation set, Chitin level (nmole GlcNAc/mg dry weight): 47.6 PMID:15715908
- SMI1 (Smi1p): null, systematic mutation set, Chitin level (nmole GlcNAc/mg dry weight): 55.6 PMID:15715908
- SSN3 (cyclin-dependent serine/threonine protein kinase SSN3): null, classical genetics, more than twice the amount of chitin compared to wt PMID:21810245
- SWC5 (Swc5p): null, systematic mutation set, Chitin level (nmole GlcNAc/mg dry weight): 18.2 PMID:15715908
- TPM1 (tropomyosin TPM1): null, systematic mutation set, Chitin level (nmole GlcNAc/mg dry weight): 22.6 PMID:15715908
- TUS1 (Rho family guanine nucleotide exchange factor TUS1): null, systematic mutation set, Chitin level (nmole GlcNAc/mg dry weight): 19.5 PMID:15715908; null, classical genetics, increased cell wall chitin using both flow cytometry with Calcofluor white staining and GFP chitinas PMID:39270658; null, systematic mutation set, increased cell wall chitin using a five cycle reiterative enrichment strategy and FACS sorting of ce PMID:39270658
- UME6 (DNA-binding transcriptional regulator UME6): null, systematic mutation set, Chitin level (nmole GlcNAc/mg dry weight): 21.2 PMID:15715908
- VAN1 (Van1p): null, systematic mutation set, Chitin level (nmole GlcNAc/mg dry weight): 49.7 PMID:15715908
- VPS21 (Rab family GTPase VPS21): null, systematic mutation set, Chitin level (nmole GlcNAc/mg dry weight): 22.4 PMID:15715908
- VPS24 (ESCRT-III subunit protein VPS24): null, systematic mutation set, Chitin level (nmole GlcNAc/mg dry weight): 20.7 PMID:15715908
- VPS51 (Vps51p): null, systematic mutation set, Chitin level (nmole GlcNAc/mg dry weight): 32.2 PMID:15715908
- VRP1 (Vrp1p): null, systematic mutation set, Chitin level (nmole GlcNAc/mg dry weight): 53.5 PMID:15715908; null, classical genetics, more than twice the amount of chitin compared to wt PMID:21810245
- VTC3 (vacuolar transporter chaperone): null, classical genetics, increased cell wall chitin using both flow cytometry with Calcofluor white staining and GFP chitinas PMID:39270658; null, systematic mutation set, increased cell wall chitin using a five cycle reiterative enrichment strategy and FACS sorting of ce PMID:39270658
- WHI2 (Whi2p): null, systematic mutation set, Chitin level (nmole GlcNAc/mg dry weight): 21 PMID:15715908
- YGP1 (Ygp1p): null, systematic mutation set, increased cell wall chitin using a five cycle reiterative enrichment strategy and FACS sorting of ce PMID:39270658
- YLR111W (uncharacterized protein): null, systematic mutation set, Chitin level (nmole GlcNAc/mg dry weight): 29.8 PMID:15715908
- YNL171C: null, systematic mutation set, Chitin level (nmole GlcNAc/mg dry weight): 37.3 PMID:15715908
- YPS7 (putative aspartic endopeptidase): null, classical genetics, more than twice the amount of chitin compared to wt PMID:21810245
- YTA12 (m-AAA protease subunit YTA12): null, systematic mutation set, Chitin level (nmole GlcNAc/mg dry weight): 18.5 PMID:15715908

Further genes annotated to more specific terms (7):
CDC13 CDC21 CDC24 CDC28 CDC3 CDC4 CDC7

Child terms with annotated genes: chitin deposition: increased (chitin) (7); chitin deposition: increased (amphotericin B) (1)
